Highly expressed in Skeletal muscle cell
Mus musculus, miEAA, Cellular miRNAome Highly expressed mature

microRNAs (11):
mmu-let-7c-5p, mmu-let-7f-5p, mmu-miR-100-5p, mmu-miR-10b-5p, mmu-miR-127-3p, mmu-miR-191-5p, mmu-miR-21a-5p, mmu-miR-22-3p, mmu-miR-222-3p, mmu-miR-26a-5p, mmu-miR-92a-3p
